Disease: Hypomaturation-hypoplastic amelogenesis imperfecta with taurodontism
Species: Homo sapiens
Database: Orphanet rare diseases and associated genes
Identifier: ORPHA:100034
Parent terms: is a Amelogenesis imperfecta

Associated genes (1):
- DLX3 (distal-less homeobox 3): disease-causing germline mutation(s), PMID:15666299
